Organism: Escherichia coli K-12
Source: Gene Ontology annotations
Aspect: biological process
Evidence codes: IEA electronic annotation

Genes annotated directly (1):
- edd (phosphogluconate dehydratase): involved in, IEA

GO term: Entner-Doudoroff pathway
A cellular carbohydrate catabolic process that converts a carbohydrate to pyruvate and either glyceraldehyde or glyceraldehyde-3 phosphate by dehydration and aldol cleavage via a gluconate or 6-phosphogluconate intermediate.
Identifier: GO:0061678
Parent terms: is a pyruvate metabolic process; is a carbohydrate catabolic process
